CHiP NACC1-18358816
Mus musculus, Enrichr library ESCAPE

Study: PMID:18358816
Set type: gene sets from embryonic stem cell studies: binding targets, perturbation responses, interactions and screen hits
Resource: http://www.maayanlab.net/ESCAPE/

Genes (769):
1110004F10Rik, 2310022A10Rik, 2410137M14Rik, 40243, 40422, 40429, 40430, 4921522P10Rik, 4930578I06Rik, 4932430I15Rik, 6030445D17Rik, 6820408C15Rik, 9430097D07Rik, A730036I17Rik, A730049H05Rik, Aaas, Abcd3, Abcg2, Abraxas1, Acbd4, Acot3, Acsbg2, Acss1, Actn4, Adam23,
Adamts1, Adar, Adcy3, Adcy4, Adgra2, Adh5, Adipor1, Adipor2, Aebp2, Afap1, Agpat5, Agtrap, AI467606, AI597468, AI846148, Ajuba, AK122525, Akap12, Akap19, Akr1c14, Ambra1, Amotl2, Amt, Ank3, Ankib1,
Ankle2, Ankmy2, Ankrd10, Ano10, Ano9, Anp32a, Aox1, Aox3, Apoa2, Apobec1, Apobec3, Apoc1, Apoo, Arf2, Arhgap12, Arih2, Arl13b, Arl15, Arl6ip5, Arsa, Asb15, Asxl1, Atg14, Atp1b1, Atp9a,
Avpi1, AW822216, B3gnt7, B4galt6, Basp1, BC022623, BC024479, BC030867, BC042698, BC051244, BC107364, Bcar1, Bcat2, Bcl2a1b, Bcl2a1d, Bend6, Bmerb1, Bmf, Bmp4, Bpifb2, Btg2, Bub1b, Bzw2, C79267, Cacybp,
Cad, Calcoco2, Calu, Camk2n1, Capns1, Carf, Casq2, Catsperg1, Cbr3, Cbx1, Cbx7, Ccdc141, Ccdc159, Ccdc38, Ccdc60, Ccdc85a, Ccl5, Ccn2, Ccr6, Cct4, Cct8, Cd320, Cd37, Cd38, Cdc42se1,
Cdc7, Cdca3, Cdh3, Cdk6, Cdkn1a, Cend1, Cep55, Cep70, Cept1, Cerkl, Cfc1, Chd9, Chmp7, Cic, Cimip3, Cish, Cited2, Cldn4, Cmklr2, Cnmd, Cnot8, Cntn2, Cobl, Coil, Col18a1,
Coro6, Coro7, Cox20, Cpsf4l, Creb3, Cripto, Csad, Csrnp3, Ctbp2, Ctdsp1, Ctnna3, Cwf19l2, Cxcr4, Cxxc4, Cyb5a, Cyp2s1, D630039A03Rik, Dctn6, Dcun1d3, Dennd1b, Dennd2c, Dgke, Dgkeos, Dhrs3, Dhx8,
Dido1, Dixdc1, Dkk1, Dll1, Dll3, Dmac2, Dnah14, Dnaja3, Dnajc21, Dnajc27, Dnajc5, Dnmt3a, Dock1, Dop1b, Dpm2, Dpp4, Dppa3, Dpysl4, Dram2, Dst, Dus3l, Dusp12, Dusp6, Dyrk3, Dzip1,
E2f4, Edn1, Ednrb, Efcab8, Eid3, Eloc, Emb, Enah, Enc1, Enpp2, Enpp3, Epas1, Epha10, Epha4, Ephx2, Ercc4, Erich4, Ermardl2, Etv4, Evx1, Exoc3l, F13b, F2rl1, Fam110c, Fam174a,
Fam25a, Fam3d, Fam91a1, Fbxo15, Fbxo36, Fbxo39, Fbxo6, Fgd4, Fgf1, Fgf4, Fgfbp1, Fhl4, Foxd3, Foxh1, Fscn1, Fstl1, Fubp3, Fundc1, Fut9, Gabarapl2, Gad2, Gask1b, Gbx2, Gcm1, Gcnt2,
Gdf3, Gid8, Gjb3, Gjb4, Gjb5, Glb1, Glul, Gm525, Gna13, Golm1, Gpa33, Gpc4, Gpn1, Gpr139, Gpr152, Gpr18, Gps1, Grhl3, Gria3, Grsf1, Gsta4, Gstm1, Gstp2, Gtf2i, Gtf3c3,
Guca2a, H2ac22, H2ac23, H2ax, H3c11, H3f3b, H4c17, Hck, Hes1, Hesx1, Hhip, Hic2, Hltf, Hnrnph1, Hrk, Hs3st3b1, Hs6st1, Hs6st2, Hsd17b11, Hspa9, Hunk, I830134H01Rik, Idh1, Ifitm1, Ifitm2,
Ifitm3, Ifitm5, Ifitm7, Ifngr2, Igbp1, Igf2bp3, Igfbp2, Igsf8, Il17rd, Il6st, Inava, Rif1, Ints3, Irf2bpl, Islr2, Itpk1, Jarid2, Jup, Kat2b, Kat7, Kcnc2, Kcnh3, Kcnrg, Kcns2, Kctd11,
Kdm1a, Kdm2b, Kdm5b, Kit, Klf16, Klf2, Klf9, Krit1, Krt42, Kyat3, Lamc2, Large2, Ldhb, Lefty1, Lefty2, Lhb, Lifr, Lmtk3, LOC217066, LOC433801, LOC545963, LOC554327, Lpar6, Lrch4, Lrpap1,
Lrrc2, Lrrc40, Lrrn2, Ltap1, Ly6c1, Ly75, Lysmd3, Macroh2a2, Maneal, Map10, Map3k11, Map7, Mapk1ip1, Mapkapk3, Matcap1, Max, Mb, Mb21d2, Med21, Mest, Mgarp, Mgat3, Mgat4c, Mgat4e, Mgat4f,
MGC117846, MGC99845, Mib2, Mink1, Mllt11, Mllt6, Mob4, Mobp, Morc2b, Pfn2, Mras, Mreg, Mrpl23, Mrpl28, Mrpl50, Msc, Msh4, Msh6, Msln, Mtarc2, Mtf2, Mtss1, Mup4, Mybl2, Mycn,
Myo5a, Myt1l, Mzf1, Nabp1, Nanog, Nanos3, Ncoa2, Ndufa5, Ndufv2, Nek8, Nfatc4, Nfkbia, Nid2, Nit2, Nlrp4a, Noct, Nodal, Nolc1, Nos1, Nptx2, Npy1r, Nqo1, Nr0b1, Nr3c1, Nr4a1,
Nrbf2, Nrsn1, Nrtn, Nsf, Nsg2, Nsmaf, Nt5dc1, Nudt16l1, Nudt3, Nudt4, Nufip2, Nxph3, Oacyl, Oas1b, Oaz2, Odc1, Ogfr, Ogt, Id3, OTTMUSG00000010673, Otx2, Oxnad1, Paics, Pank1, Pcbd2,
Pcnx3, Pde4a, Pdgfc, Pdk1, Pdpk1, Pdpn, Pex16, Pgap6, Phactr1, Phc1, Phf19, Phospho2, Phox2b, Phyh, Phyhipl, Pikfyve, Pip4p2, Pip5kl1, Pipox, Pitpnb, Pkm, Pkn2, Pla2g2f, Platr26, Pld4,
Plekhf1, Plekhf2, Plekhg5, Plin3, Plk3, Pllp, Plpp1, Plscr1, Pml, Pmpcb, Porcn, Pot1b, Pou5f1, Ppp1r14a, Ppp1r15b, Ppp1r16a, Ppp2r5c, Pramel12, Prcc, Prdx2, Mbp, Rax, Prmt3, Prmt8, Pros1,
Psat1, Psen2, Psip1, Ptch1, Ptges, Ptgfrn, Ptgs1, Ptma, Ptprb, Pum3, Rab2b, Rab3d, Raet1a, Rai14, Ralgps2, Rap2b, Rarg, Rasgef1b, Rassf3, Rbbp5, Rbm26, Rbm48, Rbms2, Rbpms, Rcor2,
Rdh7, Rdm1, Reep3, Ren1, Ren2, Reno1, Rerg, Rest, Rfc5, Rgs20, Rhbdd2, Rhof, Ripk3, Rlim, Rmnd5b, Rnase4, Rnaseh2a, Snurf, Ror1, Rpap1, Rpl7a, Rpl7l1, Rpp14, Rps15a, Rps19,
Rps21, Rrp15, Rtcb, Rtl8c, Rtp4, Rusc2, S1pr2, Saa4, Sacm1l, Sall1, Sall3, Sall4, Samm50, Sass6, Scamp4, Scrn1, Sdr9c7, Tdh, Sec14l1, Sema6a, Sema6c, Sephs1, Sepsecs, Spic, Sertad2,
Setdb1, Sfrp1, Sftpd, Sfxn1, Spp1, Shcbp1l, Shisa2, Shkbp1, Shoc2, Sigirr, Sil1, Sirpa, Slc12a7, Slc20a1, Slc25a20, Slc25a25, Slc25a36, Slc25a5, Slc2a3, Slc30a1, Slc35f5, Slc37a1, Slc37a2, Slc39a3, Slc39a4,
Slc44a1, Slc44a2, Slc46a3, Slc5a11, Slc5a6, Slc6a15, Slc6a7, Slc6a8, Slco4c1, Slco5a1, Slit2, Sms, Smyd2, Snrpn, Snx10, Snx32, Sorbs1, Sos1, Sox13, Sox2, Sox4, Sp1, Sp3, Sp7, Spata31d1a,
Spats1, Spesp1, Spin4, Spint2, Sppl3, Spred1, Spred2, Spry2, Spry4, Srrm1, Srxn1, Ssbp3, Ssmem1, St6galnac2, St6galnac4, St7, St8sia1, Stc2, Steap3, Stk16, Stmn1, Stmn2, Stoml1, Styxl2, Sulf2,
Sun5, Surf6, Susd4, Syncrip, Synj2, T, Taar3, Taf12, Tbc1d13, Tbc1d9, Tbl1xr1, Tbx20, Tbx3, Tbxas1, Tcam1, Tcea1, Tcea3, Tead1, Teddm3, Tex264, Tex36, Tex46, Tfcp2l1, Tfdp1, Tgif1,
Them7, Tjp2, Tlcd1, Tle3, Tm7sf2, Tm7sf3, Tmeff1, Tmem107, Tmem131, Tmem209, Tmem231, Tmem253, Tmem270, Tmem40, Tmem70, Tmod3, Tmt1a, Tnfrsf19, Tnfsf12, Tnfsfm13, Tomm40l, Tox4, Tpd52, Tpm4, Trap1a,
Trib3, Tril, Trim12c, Trim2, Trim25, Trim34a, Trim35, Trim7, Trim8, Trim80, Trip12, Trp53bp1, Ttl, Ttll6, Tubb2b, Tubb3, Txlnb, Txlng, U2surp, Uba3, Ubap2l, Ubb, Ubl3, Ufm1, Unk,
Upp1, Urm1, Usf1, Usp1, Usp44, Usp48, Usp5, Utp11, Vangl1, Vegfc, Vstm5, Wdr12, Whr1, Wnt1, Wrap53, Wsb2, Xrn2, Ywhag, Zbed4, Zbtb38, Zbtb40, Zbtb44, Zc3hav1, Zfp13, Zfp148,
Zfp189, Pex1, Zfp27, Zfp3, Zfp316, Zfp36l1, Zfp42, Zfp428, Zfp459, Zfp532, Zfp54, Zfp57, Zfp704, Zfp790, Zic2, Zic3, Zic5, Zmynd8, Zscan10
